microRNA set: negative regulation of hepatocyte growth factor production (GO:0032686)
Species: Homo sapiens
Database: miEAA, GO Annotations indirect mature

microRNAs (2):
hsa-miR-335-5p, hsa-miR-34a-5p
